histone H2AK5 acetyltransferase activity
Mus musculus, Gene Ontology annotations

Catalysis of the reaction: acetyl-CoA + histone H2A L-lysine (position 5) = CoA + histone H2A N6-acetyl-L-lysine (position 5).

Identifier: GO:0043999
Synonyms: histone acetylase activity (H2A-K5 specific); histone acetyltransferase activity (H2A-K5 specific); histone H2A-K5 acetyltransferase activity; histone lysine N-acetyltransferase activity (H2A-K5 specific)
Parent terms: is a histone H2A acetyltransferase activity
Aspect: molecular function
Evidence codes: IEA electronic annotation; ISO sequence orthology

Genes annotated directly (1):
- Kat5 (K(lysine) acetyltransferase 5): enables, IEA; ISO
